GO0060027 convergent extension involved in gastrulation
Homo sapiens, miEAA, miRWalk GO mature

microRNAs (4):
- hsa-miR-124-3p
- hsa-miR-215-5p
- hsa-miR-192-5p
- hsa-miR-185-5p
